anal fin development
Danio rerio, ZFIN single-gene phenotypes, by affected structure or process

The process whose specific outcome is the progression of the anal fin over time, from its formation to the mature structure.

Identifier: GO:0033335
Parent terms: is a medial fin development
Child terms with annotated genes: anal fin morphogenesis (1)
Aspect: biological process

Genes whose perturbation gives this phenotype (2):
- akt2 (AKT serine/threonine kinase 2): (process quality) akt2<ihb504/ihb504> ZDB-PUB-170131-5; (process quality) akt2<ihb505/ihb505> ZDB-PUB-170131-5
- pomt1 (protein-O-mannosyltransferase 1): (delayed) pomt1<sa14667/sa14667> (AB) ZDB-PUB-240126-13
